Compound: PMID20471253C32
Species: Homo sapiens
Database: Probes & Drugs

Targets (5):
- CDC42 (cell division cycle 42): biochemical pActivity 7.27
- PKN2 (protein kinase N2): inhibitor; biochemical pActivity 7.85
- PRKCE (protein kinase C epsilon): biochemical pActivity 6.0
- PRKG2 (protein kinase cGMP-dependent 2): inhibitor; biochemical pActivity 7.62
- ROCK2 (Rho associated coiled-coil containing protein kinase 2): inhibitor; biochemical pActivity 8.4
